# epilepsy syndrome

Organism: Homo sapiens
Source: Harmonizome dataset GWASdb SNP-Disease Associations
Set type: disease
Association: gene-disease associations by manual GWAS curation
Measurement: genetic association by data aggregation from genome-wide association and other genetic association studies

A brain disease that is characterized by the occurrance of at least two unprovoked seizures resulting from a persistent epileptogenic abnormality of the brain that is able to spontaneously generate paroxysmal activity and typically manifested by sudden brief episodes of altered or diminished consciousness, involuntary movements, or convulsions. (Human Disease Ontology, DOID_1826)

Genes (128):
CAMSAP2, CHRM3, MAST4, LINC01621, PTPRD, GSTA4, ADCY9, LOC285423, ADAM12, GOLGA8H, ADGRL3, GALNT13, SCN1A, EYA4, ZNF385D, GRIK2, RNF115, PDE7A, PRKCB, PLA2G4A, FBLN2, DSCAM, MYRIP, LOC100288637, DAB1,
ARHGAP11B, YBX3, ZNF71, GRID2, POLR3C, MOGAT1, LINC00299, CD160, PALD1, LOC100652840, AFF3, ITPR1, KIAA0040, ZNF282, SEC23A, ATP2C2, YJEFN3, NUDT17, HKDC1, BCL11B, NAALADL2, CYB5A, KIRREL3, QTGAL, YEATS2,
DPYD, GATAD2A, GABRB3, INPP5A, GRIK1, NDUFA13, CILP2, TSSK6, ZNF385B, TSPAN9, C1orf174, GRID1, MTCL1, LRMDA, TACC1, LOC388813, PTPRN2, MIR99AHG, P2RY12, PRKCA, SRRM4, NOL4, ITPR3, LAMA2, FGF13,
PTPRS, USP40, KHDRBS2, NR5A2, IQSEC1, COL22A1, ITPRID1, DPP10, CCDC69, ZNF815P, TCF4, PKIA, CNPY3, PVT1, ADAM10, LRRC4C, TECPR1, ERBB4, ASTN2, SPEF2, RUNX1T1, USP14, BICD1, RORA, THOC1,
ST18, PRDM16, LOC100506422, ARHGAP26, SH3RF1, AJAP1, SAMD14, COLEC12, KCND2, BAIAP2L1, LSAMP, AK5, PCDH15, NGF, TENM2, OSBPL10, GLIPR2, ZNF521, VLDLR, FAM135B, KDM3A, GUCY1B2, CXADR, LRRK2, AKNA,
GRIA4, FGF12, VRK1

Link: http://jjwanglab.org/gwasdb/gwasdb2/gwasdb2/go_trait/DOID:1826
